meiotic cohesin complex
Caenorhabditis elegans, Gene Ontology annotations

A cohesin complex that mediates sister chromatid cohesion during meiosis; has a subunit composition distinct from that of the mitotic cohesin complex.

Identifier: GO:0030893
Parent terms: is a cohesin complex
Aspect: cellular component
Evidence codes: IBA biological aspect of ancestor

Genes annotated directly (1):
- rec-8 (Meiotic recombination protein rec-8): part of, IBA
